Organism: Homo sapiens
Source: DisGeNET, curated associations
Class: Mental or Behavioral Dysfunction

Associated genes (29):
- KIF1A (kinesin family member 1A): score 0.30; CTD; 1 papers
- CBL (Cbl proto-oncogene): score 0.30; CTD; 1 papers
- CHD4 (chromodomain helicase DNA binding protein 4): score 0.30; CTD; 1 papers
- CHRNA4 (cholinergic receptor nicotinic alpha 4 subunit): score 0.30; CTD; 1 papers
- DRD2 (dopamine receptor D2): score 0.30; CTD; 1 papers
- KCNQ2 (potassium voltage-gated channel subfamily Q member 2): score 0.30; CTD; 2 papers
- LRP2 (LDL receptor related protein 2): score 0.30; CTD; 1 papers
- MECP2 (methyl-CpG binding protein 2): score 0.30; CTD; 1 papers
- NTRK2 (neurotrophic receptor tyrosine kinase 2): score 0.30; CTD; 1 papers
- PMP22 (peripheral myelin protein 22): score 0.30; CTD; 1 papers
- MAPK3 (mitogen-activated protein kinase 3): score 0.30; CTD; 1 papers
- PTEN (phosphatase and tensin homolog): score 0.30; CTD; 3 papers
- SLC2A1 (solute carrier family 2 member 1): score 0.30; CTD; 3 papers
- SLC6A8 (solute carrier family 6 member 8): score 0.30; CTD; 1 papers
- TBCD (tubulin folding cofactor D): score 0.30; CTD; 1 papers
- SLC4A4 (solute carrier family 4 member 4): score 0.30; CTD; 1 papers
- SLC33A1 (solute carrier family 33 member 1): score 0.30; CTD; 1 papers
- STAMBP (STAM binding protein): score 0.30; CTD; 1 papers
- MSL3 (MSL complex subunit 3): score 0.30; CTD; 1 papers
- PNKP (polynucleotide kinase 3'-phosphatase): score 0.30; CTD; 1 papers
- NANS (N-acetylneuraminate synthase): score 0.30; CTD; 1 papers
- ARFGAP1 (ARF GTPase activating protein 1): score 0.30; CTD; 1 papers
- AS3MT (arsenite methyltransferase): score 0.30; CTD; 1 papers
- KCNT1 (potassium sodium-activated channel subfamily T member 1): score 0.30; CTD; 1 papers
- WDFY4 (WDFY family member 4): score 0.30; CTD; 1 papers
- CAMKMT (calmodulin-lysine N-methyltransferase): score 0.30; CTD; 1 papers
- DOCK8 (dedicator of cytokinesis 8): score 0.30; CTD; 1 papers
- SHANK3 (SH3 and multiple ankyrin repeat domains 3): score 0.30; CTD; 1 papers
- CNTN4 (contactin 4): score 0.30; CTD; 1 papers

Disease: Child Development Disorders, Specific
UMLS: C0085997
